RFX1 (Homo sapiens): relations recorded in MSigDB transcription factor motif sets

RFX1 controls expression of AAGAB; AARSD1; ABCD1; ABI2; ACBD3; ACER3; ACTG2; ACTRT1; ADK; ADM; AGAP2; AGBL2; AGER; AGO1; AKAP1; AKIRIN1; ALMS1; AMHR2; ANK2; ANKFN1; ANKRD45; ANXA1; AP1M1; AP1S1; AP3M2.
RFX1 controls expression of APOBEC4; APOO; ARFGEF2; ARHGAP15; ARHGAP29; ARHGAP44; ARID1A; ARL13B; ARL4A; ARMC3; ARPC5; ARRDC4; ASB7; ASCL4; ASXL2; ATL1; ATN1; ATP13A4; ATP1A3; ATP2B4; B3GALT2; B9D2; BAD; BAIAP3; BARHL2.
RFX1 controls expression of BATF; BBS1; BBS2; BCAP31; BCL2L1; BCL2L2; BCL6; BDNF; BDP1; BIK; BLOC1S2; BLZF1; BMP5; BMP6; BMPR2; BMT2; BNC2; BOP1; BRAF; BRD2; BTBD16; BTBD3; BTG4; BTRC; C10orf53.
RFX1 controls expression of C10orf67; C12orf57; C14orf132; C14orf178; C2CD2L; C2orf15; C2orf66; C2orf73; C5orf15; CACNA1D; CACNA2D3; CADM1; CALB2; CALY; CAMK1; CAMK2A; CAMKV; CAPN3; CARS1; CASKIN1; CBX6; CBX8; CCDC13; CCDC22; CCDC33.
RFX1 controls expression of CCDC6; CCDC60; CCDC65; CCDC74B; CCN3; CCND2; CCP110; CD68; CD69; CDC14A; CDIPT; CDK19; CDK20; CDK2AP2; CDKL2; CDX4; CELSR2; CEP135; CEP41; CEP83; CFAP20DC; CFAP57; CFAP70; CFAP91; CFL2.
RFX1 controls expression of CHCHD3; CHD5; CHL1; CIBAR2; CIMIP4; CINP; CITED2; CKMT1A; CKMT1B; CNIH2; CNOT10; COPS5; COQ8B; CORO6; CPEB2; CPLANE2; CPXCR1; CRB2; CRIP2; CRKL; CRYZL1; CSMD3; CSRNP3; CSTPP1; CTF1.
RFX1 controls expression of CX3CL1; CXXC5; CXorf58; CYP26B1; CYTH2; DAW1; DCDC1; DCUN1D4; DDX17; DDX31; DDX41; DHX30; DHX40; DHX57; DHX8; DIO3; DIPK2B; DMD; DMTN; DNAAF11; DNAH7; DNAH9; DNAI1; DNAJA1; DNAL4.
RFX1 controls expression of DPAGT1; DPYSL5; DRP2; DTNA; DUSP3; DUSP4; DYDC2; DYNLL1; DYNLRB2; E2F1; E2F3; E2F5; EBF2; EBNA1BP2; EDC4; EFHC2; EFHD2; EFNA1; EFNB3; EFTUD2; EHD1; ELAPOR1; ELAVL3; ELAVL4; ELMO1.
RFX1 controls expression of ELMOD1; EML1; EN2; ENKUR; ENOX1; ETS2; EYA1; F2RL1; FAF1; FAM107A; FAM131A; FAM167A; FAM219A; FAM76A; FANCD2OS; FASTKD2; FERD3L; FGD4; FGF9; FGR; FIBCD1; FILIP1; FKRP; FLRT1; FMR1.
RFX1 controls expression of FOSB; FOXD3; FOXH1; FUZ; FXYD1; FXYD6; FXYD7; FZD1; GABARAPL2; GALNT14; GAS7; GBF1; GDE1; GDPD2; GGN; GGNBP2; GJB1; GLA; GLRX5; GNB2; GNB4; GOLM2; GOLPH3L; GPC3; GPR119.
RFX1 controls expression of GPR137; GPR162; GPR17; GPR22; GPX1; GRIA1; GRIK5; GRIN2D; GRIN3A; GRM1; GRM3; GRWD1; GSK3B; GSN; GTF3C1; GTF3C4; HAMP; HAT1; HCAR3; HDAC4; HDAC9; HEATR4; HECTD1; HELZ2; HES1.
RFX1 controls expression of HM13; HMGCS1; HMGN2; HMGN3; HNRNPF; HNRNPH2; HOXA10; HOXA11; HOXA3; HOXA4; HOXB6; HOXC4; HOXC6; HOXD4; HPCAL1; HPCAL4; HS2ST1; HSD11B1L; HSF1; HSPG2; HYDIN; ICAM5; IDS; IFT22; IFT46.
RFX1 controls expression of IFT88; IGF1; IGSF8; IL34; INO80B; INSRR; INTS3; IRS2; ITGB3BP; ITGB8; ITPKA; ITPR1; ITSN1; JADE2; JOSD2; KATNAL1; KATNAL2; KCNA1; KCNA2; KCNE1; KCNIP2; KCNJ16; KCNJ2; KCNJ9; KCNN3.
RFX1 controls expression of KCNQ1DN; KCNRG; KDM3A; KIF17; KIRREL2; KLF3; KLF3-AS1; KLHDC10; KLHL1; KLHL18; KMT5C; KRT79; KTN1; L3MBTL2; LAMP5; LARGE2; LDB2; LINC01138; LINC02908; LINS1; LMO3; LRMDA; LRRC46; LRRC49; LRRC8A.
RFX1 controls expression of LRRN3; LSM6; LYSMD1; MAGED1; MANEA; MAP1A; MAP9; MAPK10; MAPK11; MAPRE3; MDH1; MDH1B; MECOM; MED25; MEIS2; MFN1; MGAT4B; MICOS13; MIEF2; MINK1; MIR22HG; MITF; MOK; MORF4L2; MORN2.
RFX1 controls expression of MPP2; MPPED2; MRPL10; MRPL32; MRPL49; MSL2; MSMB; MST1; MT4; MTA2; MTF1; MTTP; MYCLP1; MYH2; MYH8; MYO19; MYO1C; NAA60; NAB2; NALF2; NAT14; NBR2; NCALD; NCOA5; NDUFS4.
RFX1 controls expression of NECTIN4; NEDD9; NEK2; NEUROD2; NFATC4; NIM1K; NKX2-1; NLGN2; NLGN3; NME5; NME7; NONO; NOS1; NPAS3; NPM1; NRGN; NRSN2; NSMF; NTRK1; NUDC; ODF1; OMA1; ORAI3; OSBPL2; OSR2.
RFX1 controls expression of OTUD7B; OVOL2; PACRG; PACSIN2; PAK4; PAK6; PAX6; PBXIP1; PCDH17; PCDHB1; PCF11; PCGF1; PCSK1N; PCYT1A; PCYT1B; PDCL2; PDE6D; PDZD4; PDZRN4; PELI3; PER2; PES1; PHC1; PHEX; PHOX2B.
RFX1 controls expression of PHTF1; PICK1; PIGA; PIGW; PIK3R4; PIK3R5; PIN1; PITX2; PKIG; PLCB3; PLEC; PNKD; POLL; POLR3GL; POLR3H; PPIL4; PPM1E; PPME1; PPOX; PPP1R17; PPP2R2B; PPP3CB; PPT2; PRDM12; PRDM4.
RFX1 controls expression of PRICKLE1; PRKACA; PRKCG; PRKCSH; PRKN; PRR3; PRRT1; PRRX1; PSD; PSMA2; PSMF1; PTCH1; PTDSS2; PTH2; PTK2B; PTPDC1; PTPN22; PTPRR; PTPRT; PUM1; PURA; QRFP; QRICH1; QTRT1; RAD9A.
RFX1 controls expression of RAPGEF3; RASGEF1A; REEP6; REM1; REM2; RFC5; RFX4; RGL1; RGS6; RHOBTB2; RHOD; RIBC1; RIBC2; RIT2; RNF139; RNF141; RNF25; RNF40; RNF5; ROBO3; RPL17; RPL32; RPP21; RPS6KA5; RRAGA.
RFX1 controls expression of RREB1; RRM1; RSPH14; RTP1; RUNX1T1; RUSC1-AS1; SALL2; SASH1; SAXO4; SCN2A; SCNM1; SDCBP2; SECISBP2L; SELENOF; SELENOO; SEMA4B; SEMA5B; SENP1; SERPINB3; SFR1; SH3GL3; SH3GLB2; SHANK1; SHC3; SIK1.
RFX1 controls expression of SIN3A; SIX1; SLC10A2; SLC17A6; SLC22A8; SLC39A12; SLC44A1; SLC4A2; SLC7A1; SLC8A3; SLK; SMAD5; SMC1B; SMG1; SMG6; SNPH; SNRPF; SOBP; SOX2; SOX3; SPA17; SPAG16; SPARC; SPATA2; SPEF1.
RFX1 controls expression of SPTAN1; SPTBN2; SRR; ST13; STAT5B; STK36; STMN4; STOML2; STRN4; STX18; STX8; SWSAP1; SYT14P1; SYT16; SYT5; SYT6; TAMALIN; TAOK1; TAOK2; TBATA; TBC1D16; TBPL1; TBX5; TCEAL1; TCF12.
RFX1 controls expression of TCTN2; TCTN3; TDRD7; TEKT2; TENT5D; TFIP11; TGFB3; THBS3; THNSL1; THRA; TM9SF1; TMED10; TMEM131L; TMEM17; TMEM209; TMEM270; TMEM67; TMIE; TMX4; TNKS; TNKS1BP1; TNS2; TP53BP1; TPCN1; TRAF4.
RFX1 controls expression of TRERF1; TRIM39; TRMT9B; TRPS1; TSC22D1; TSGA10; TSHZ2; TSNAXIP1; TSPYL4; TTC16; TTLL1; TTR; TUB; TUBB4A; TUBE1; TUSC3; UBB; UBE2L3; UBE2U; UBE2W; UBXN10; USF1; USP12; UVRAG; VEGFA.
RFX1 controls expression of VIT; VSIG1; WARS2; WDR17; WDR47; WDR81; WDR90; WFDC3; WHRN; WWOX; XPOT; XRCC1; YIPF5; YWHAE; YWHAG; YWHAQ; ZBTB48; ZC3H11A; ZC4H2; ZCCHC8; ZFP36L1; ZFP36L2; ZFYVE1; ZMYND8; ZNF385B.
RFX1 controls expression of ZNF407; ZNF532; ZNF646; ZNF710; ZNF768; ZRANB1; ZSWIM1.
RFX1 has its expression controlled by ATF3; BPTF; E4F1; ESR1; ESRRA; FOXO1; GTF3A; MAZ; MYOD1; PAX4; PITX2; PPARA; SP1; YY1.